Organism: Homo sapiens
Source: Orphanet rare diseases and associated genes

Associated genes (2):
- IDH2 (isocitrate dehydrogenase (NADP(+)) 2): biomarker tested, PMID:23681562 PMID:19228619 PMID:19554337
- POT1 (protection of telomeres 1): major susceptibility factor, PMID:25482530

Disease: Oligodendroglioma
A rare glial tumor characterized by a highly cellular lesion that is diffusly infiltrating at the periphery and consists of evenly-spaced monomorphic cells with the oligodendroglial phenotype. It typically occurs in the supratentorial white matter. Histologically, the cells are uniformly round to oval with round nuclei, delicate chromatin and small nucleoli. Most patients present with seizures.
Identifier: ORPHA:251627
Parent terms: is a Oligodendroglial tumor
